ATR
Homo sapiens, Harmonizome dataset KEA Substrates of Kinases

ATR serine/threonine kinase. The protein encoded by this gene belongs the PI3/PI4-kinase family, and is most closely related to ATM, a protein kinase encoded by the gene mutated in ataxia telangiectasia. This protein and ATM share similarity with Schizosaccharomyces pombe rad3, a cell cycle checkpoint gene required for cell cycle arrest and DNA damage repair in response to DNA damage. This kinase has been shown to phosphorylate checkpoint kinase CHK1, checkpoint proteins RAD17, and RAD9, as well as tumor suppressor protein BRCA1. Mutations of this gene are associated with Seckel syndrome. An alternatively spliced transcript variant of this gene has been reported, however, its full length nature is not known. Transcript variants utilizing alternative polyA sites exist. [provided by RefSeq, Jul 2008] (NCBI Entrez Gene Database, 545)

Link: http://www.ncbi.nlm.nih.gov/gene/545
Set type: kinase
Association: substrate-kinase associations from low-throughput or high-throughput phosphoproteomics data
Measurement: association by data aggregation

Genes (57):
DBF4, FANCD2, PRKDC, TREX1, AATF, KMT2A, HUWE1, EWSR1, GINS2, DAXX, MCM3, IRS1, MDM2, GPS1, ATRIP, CNOT2, MDC1, FARSA, SP1, RAD17, ATM, E2F1, CHEK2, RPA2, CCAR2,
RBBP8, CUX1, BRCA1, SMC1A, CHEK1, VAMP2, BLM, SUGP2, RASSF1, SMARCC2, CHTF18, DCLRE1C, ATR, VCP, NPM1, XPA, SUN2, MCM2, ZSCAN5A, PHF14, POLH, CCDC82, TUT1, MARCKSL1, TP53,
SIAH1, UIMC1, CDKN2A, CDS1, CREB1, FANCA, NBN
